Gene list: SSRP1
Species: Homo sapiens
Database: Enrichr library Enrichr Submissions TF-Gene Coocurrence
Set type: genes that most often occur with a transcription factor in gene lists submitted by users
Resource: http://amp.pharm.mssm.edu/Enrichr

Genes (299):
RPL14, MRPS12, MRPS7, ANLN, HSP90AB1, HNRNPL, FUS, EPRS1, PLK1, MCM5, CTDSP2, LMNB1, MKI67, RPL13A, NCAPG, MSH6, POLR1B, SMC1A, HNRNPU, LDHB, HMGB1, RPL7A, RACK1, TK1, DDOST,
HSPA8, RPL19, SF3B3, PCNA, ODC1, PFN1, CSE1L, HNRNPM, MCM2, VIM, RPSA, TUBB4B, ANP32B, DNAJC9, H2AX, CDK4, HNRNPAB, PRMT1, NCAPD2, GARS1, CAD, KPNA2, CCNB1, RPL6, SMC4,
RBBP7, SYNCRIP, G3BP1, SLC25A5, SNRPD1, TAGLN2, IMPDH2, LDHA, RFC4, MDH2, NOP56, ALYREF, ANP32E, VCP, TRAF3, CDK1, RPS6, PA2G4, TMPO, MAD2L1, MCM4, DDX39A, MCM7, PTBP1, PABPC1,
SNRPF, EFTUD2, DKC1, DNMT1, EEF1G, RRM1, MYC, PARP1, DDB1, TRA2B, PRPF8, MYBBP1A, FKBP4, KIF23, KPNB1, DDX5, PSMA7, CCNA2, HNRNPF, SNRPD3, RBMX, EIF4A1, RFC2, CCNB2, AURKA,
CBX3, ACLY, RCC2, HSPH1, RPS3, ATP5F1A, EEF1A1, EIF4A3, PHB2, HNRNPC, DHX9, RPS24, TYMS, XRCC5, FASN, RPL12, H2AZ1, APEX1, RACGAP1, PRDX1, CBX5, EIF3B, NOLC1, PPM1G, GPI,
RPA1, MTHFD1, NUDC, SMC3, HSP90B1, CKAP5, SF3A3, PDIA6, TPI1, HMGB2, HSPD1, HNRNPD, PHGDH, CENPF, UHRF1, LBR, IARS1, HSP90AA1, EEF2, PAICS, HNRNPK, HSPA9, RPL5, GNL3, PRKDC,
HSPA5, NHP2, BUB1B, RAN, CHD4, ATAD2, CKS2, SF3B1, TFRC, PTMA, CCT4, HNRNPA1, CDCA8, DDX21, KHSRP, SRSF2, HMGA1, RUVBL1, PPIA, TUBA1B, CFL1, HNRNPA2B1, HAT1, RPL3, ACTB,
SET, RPS9, ALDOA, LRIG1, HNRNPR, PRC1, CCT3, UBE2C, NAP1L1, FEN1, DUT, HNRNPA3, TUBB, CCT6A, DEK, NME1, DDX1, PKM, TUBA1C, DTYMK, SAE1, CHAF1A, EIF3D, BHLHE40, RANBP1,
BANF1, TPX2, YWHAZ, EZH2, PTGES3, CCT8, NPM1, TCP1, RFC5, RRM2, SERBP1, EIF2S2, RAD21, BUB3, SRM, PSMD2, RFC3, HDGF, YWHAE, CCT2, XRCC6, POLR1G, PCBP1, RANGAP1, PSAT1,
ILF2, CCT7, DNAJA1, CKS1B, SNRPB, AURKB, SF3B2, PGK1, PPA1, LMNB2, SNRPD2, SMARCA4, CACYBP, YWHAQ, EIF4G1, CALR, GTPBP4, CTPS1, CCT5, EIF5A, NASP, TOP2A, STIP1, RPL4, TRIM28,
SRSF1, MCM6, C1QBP, FBL, SRSF3, KIF2C, ANXA2, MCM3, ATP5F1B, RUVBL2, RPS2, NUCKS1, SUPT16H, PRPF19, NUCLEOLIN, RPS11, HNRNPH1, DHX15, ENO1, ERH, PSMC3, RPL18, IPO5, RCC1, RSL1D1,
ILF3, AHCY, KIF11, FLNA, NONO, SMC2, NOP58, RPL8, BIRC5, YBX1, STMN1, RPLP0, DDR2, CDC20, RPL23, ACTG1, TOP1, NCOA3, SRSF7, HSPE1, RPS5, GAPDH, SFPQ, EIF3A
